GO term: propanoate transmembrane transport
Species: Mus musculus
Database: Gene Ontology annotations
Description: The directed movement of propionate into, out of or within a cell, or between cells, by means of some agent such as a transporter or pore.
Identifier: GO:0015730
Synonyms: propionate transport
Parent terms: is a short-chain fatty acid transmembrane transport
Aspect: biological process
Evidence codes: IBA biological aspect of ancestor; IDA direct assay; IEA electronic annotation; ISO sequence orthology

Genes annotated directly (1):
- Slc5a8 (solute carrier family 5 (iodide transporter), member 8): acts upstream of or within, IDA PMID:15322102 | involved in, IBA; IEA; ISO
